Organism: Rattus norvegicus
Source: miEAA, GO Annotations indirect mature

microRNAs (2):
- rno-miR-133a-5p
- rno-miR-290

microRNA set: lung morphogenesis (GO:0060425)
